# positive regulation of SNARE complex assembly (GO:0035543)

Organism: Mus musculus
Source: miEAA, GO Annotations indirect mature

microRNAs (3):
mmu-miR-21a-3p, mmu-miR-7a-2-3p, mmu-miR-7a-1-3p
